Endometrial Clear Cell Adenocarcinoma
Homo sapiens, DisGeNET, all sources

UMLS: C0279765
Class: Neoplastic Process

Score below 0.1, mostly text-mined (10):
NAPSA HNF1B TP53 ASS1 GPC3 MET POLE ARID1A BANF1 LOC110806263
